# ATF5 (activating transcription factor 5)

Organism: Homo sapiens
Source: RegNetwork

Targets (636):
AANAT, ABHD16A, ABRACL, ACAP3, ACBD4, ADAMTS17, ADAMTS3, ADGRG1, ADK, ADRA1B, ADRA2C, AHCYL2, ALG14, ALKAL2, ALKBH5, ALOX12-AS1, AMER2, AMIGO3, AMOTL2, ANAPC2, ANKRD11, ANKRD13C, ANKS1A, AP4S1, ARF1,
ARF4, ARHGEF10L, ARIH1, ARMCX1, ARMCX6, ARRB1, ASPSCR1, ATF6B, ATG16L2, ATP2B1-AS1, ATP5MC1, ATP6V0C, ATRX, AUP1, B4GALNT4, B4GALT2, B4GALT3, BAMBI, BCL2, BCL2L13, BRD2, C1orf21, C4orf33, C6orf47, CABP7,
CALHM1, CAMK2N1, CAMKV, CBARP, CBX4, CCDC47, CCDC8, CCDC85C, CCND2, CCND3, CDC14B, CDC34, CDH18, CDHR3, CDIP1, CDK2, CDK5R2, CDKL3, CDKL5, CDS2, CDX4, CEBPG, CELF6, CENPE, CEP126,
CEP295NL, CEP55, CEP57, CFL2, CGGBP1, CHD1, CHMP4B, CHPF, CHRNA3, CIAO2B, CIDECP1, CIRBP-AS1, CITED4, CLASP1, CLASP2, CLDN6, CLTB, CNNM4, CNOT12, CNTROB, COPA, CORO6, COX4I1, COX8A, CPSF7,
CRABP2, CREB1, CREM, CRY1, CSDC2, CSNK1A1, CSNK1G2, CTBP2, CUL5, CUL9, CXCR5, CYP2B6, CYRIB, CYSRT1, CYSTM1, DCAF6, DDX17, DDX19B, DDX28, DDX39B, DDX6, DISC1, DLGAP1, DNAJB11, DNAJB2,
DNAJC27, DNAJC7, DNAJC9, DNMBP, DNTTIP1, DQX1, DUSP1, DUSP23, DYNC2LI1, EBF3, EFR3A, EGFL7, EGR1, EHD1, EIF3A, EIF5, ELAVL1, ELL2, ELMO3, ELOVL5, EMC3, EML6, EMSY, ENOPH1, ENTPD4,
EOGT, EPDR1, EPG5, ERC1, ERF, ERP29, ETV2, FAM117B, FAM131A, FAM167A, FAM217B, FAM47E, FBXO4, FBXO42, FGF13, FGF9, FILIP1L, FKBP2, FLJ12825, FLNC, FLOT1, FLT1, FMR1, FN1, FOSB,
FOXC1, FOXD3, FOXL2, FOXL3-OT1, FOXN1, FOXP2, FRS3, GABBR1, GABBR2, GART, GATA3, GATA4, GCC1, GDNF, GFY, GGNBP2, GINM1, GK, GMPPB, GNB5, GNG4, GOLGB1, GOLPH3, GPBP1, GPM6B,
GPR153, GPR20, GPRC5A, GRAMD1A, GUK1, H1-10-AS1, HCFC1, HCN2, HDLBP, HGSNAT, HHEX, HHIP, HIC1, HID1, HIPK3, HIVEP2, HMX2, HNRNPA2B1, HNRNPA3, HNRNPU, HOMER1, HP1BP3, HR, HSPB8, HTRA2,
IBA57, ICA1, ID1, IDH3G, IDI1, IER3, IFT140, IFT57, IGF2BP2, IL11, IL23A, ILRUN, INHBE, INSYN1, INSYN2A, INTS7, IPO11, IRAG1-AS1, IRX6, ISCU, ISL2, ITFG2, ITM2C, IZUMO1, JAG2,
JAK1, JDP2, JOSD1, JUNB, JUND, KAT14, KAT5, KAT7, KATNIP, KBTBD6, KCNF1, KCNK12, KCNN2, KCTD1, KCTD15, KDELR1, KICS2, KIF17, KLF13, KLHL12, KRTAP5-AS1, KRTCAP2, LARP7, LBX1, LDAH,
LDHA, LEKR1, LENG9, LGALS4, LGR5, LHX1, LIG3, LINC00602, LINC01220, LINC03040, LMO4, LNP1, LOC100128164, LOC100506472, LOC283335, LOC642366, LOX, LPP, LRP3, LRP6, LRRC40, LRRC73, LRRC8A, LRRC8C-DT, LRRTM2,
LTBP4, LY6G6D, LYN, MAFF, MAGI3, MAN1B1, MAP1LC3A, MAP2K1, MAP3K13, MAP3K14-AS1, MAP4K5, MARK4, MAST1, MBNL1, MCAM, MDGA2, MED31, METTL4, MGA, MIER3, MINDY2, MIR1197, MIR1204, MIR124-2, MIR124-2HG,
MIR132, MIR202, MIR212, MIR219A1, MIR299, MIR3175, MIR323A, MIR329-1, MIR329-2, MIR3646, MIR3678, MIR378D2, MIR380, MIR411, MIR4310, MIR4444-1, MIR4646, MIR4687, MIR4692, MIR4733, MIR4738, MIR497HG, MIR670, MIR758, MIR9-2HG,
MKLN1, MLF2, MOCS1, MOG, MON2, MORF4L2, MPZL3, MRPL54, MRRF, MUC1, MXD1, MYADM, MYBL2, MYEF2, MYNN, NAV2, NCALD, NDEL1, NDUFA10, NDUFA13, NEDD1, NEFH, NEK1, NEO1, NEUROD6,
NFIL3, NFKB1, NFKBIB, NFKBID, NICOL1, NOL4, NOVA1, NPPC, NPTX1, NR2F1, NR3C1, NR4A2, NR4A3, NRIP3, NUBPL, NUDT3, OMA1, ONECUT2, OR1L8, OR6X1, OSM, OTUB2, OXSR1, PACRGL, PAG1,
PAK1, PAQR4, PARD6A, PAX6, PAX6-AS1, PCDH7, PCDH9, PCDHAC2, PCYT1A, PDLIM3, PEG3, PER1, PET117, PEX5, PFDN6, PGS1, PHACTR3, PHPT1, PI4K2B, PINX1, PIP4K2B, PJA2, PKNOX2, PKP4, PLCB3,
PLSCR3, PMEL, PNMA3, PNMA6A, POLE4, PPARD, PPIG, PPM1K, PPP1R12C, PPP1R3F, PPP2R5B, PPP4R2, PRELID1, PREP, PREPL, PRKCE, PRPF40A, PRR14, PRR3, PRRT2, PSD3, PSMB5, PTPN14, PTPN2, PYY,
RAB11FIP3, RAB2A, RAB37, RAB7A, RAD51C, RASAL1, RCE1, REEP4, RELT, RFT1, RGL2, RHBDL1, RIC8B, RING1, RIOK1, RLIM, RNF32, RNF40, RNF44, RNF7, RORA, RPLP0P2, RPRD1A, RPS18, RPS27,
RUNDC3A, RUSC1, S1PR2, SAFB2, SAMD4B, SARAF, SASH1, SCG3, SCO2, SCX, SEC24A, SECISBP2, SETD5, SEZ6L2, SH2D1A, SH2D2A, SHANK1, SHC3, SIDT1, SIDT2, SIK1, SIK2, SIK3, SIRT2, SKIL,
SKP1, SLC25A3, SLC25A46, SLC27A3, SLC39A5, SLC44A4, SLC5A7, SLC7A3, SLC8A3, SLITRK2, SMAD1, SMARCD1, SNAP25, SNCAIP, SND1, SNORA28, SNORD84, SNX16, SPACA5, SPACA5B, SPAG7, SPI1, SREBF1, SRP54, SRPRA,
SRSF1, SS18L1, SSBP3, SSTR2, SSTR5, STAMBP, STAT3, STIM1, STUB1, STX5, SULT4A1, SURF2, SWI5, SYN1, TAF2, TAPT1, TBC1D10A, TBC1D32, TBX5, TCEAL7, TCEAL9, TDG, TENM3, TGIF2, TGIF2-RAB5IF,
TH, TLE3, TLNRD1, TM9SF2, TM9SF3, TM9SF4, TMEM131L, TMEM147, TMEM151A, TMEM175, TMEM256, TMEM256-PLSCR3, TMEM270, TMEM86A, TMTC4, TOB1, TOM1, TRAIP, TRAK1, TRAP1, TRAPPC10, TRIM65, TRIM66, TRMT2A, TRPC6,
TSHZ1, TSPAN31, TSPYL1, TSSK3, TTLL5, TUBGCP2, TXNDC5, TYMP, UAP1, UBA52, UBA6, UBALD1, UBN2, UBQLN1, UCK2, ULK2, UNCX, UNK, USP2, USP25, USP3-AS1, USP8, VAMP3, VIP, VWA7,
WDR26, WFDC3, WNT10A, WNT11, WNT2, XK, XPO7, YIF1B, YME1L1, YTHDC1, YTHDF1, YWHAH-AS1, YY1, ZBTB21, ZBTB33, ZBTB7A, ZCWPW1, ZFHX3, ZFP36L2, ZFTRAF1, ZFX, ZFY, ZHX2, ZIC4, ZIM2,
ZMIZ1, ZNF184, ZNF367, ZNF438, ZNF503-AS2, ZNF576, ZNF593, ZNF711, ZNF746, ZWILCH, ZZEF1
